GO term: negative regulation of meiotic nuclear division
Species: Sus scrofa
Database: Gene Ontology annotations
Description: Any process that stops, prevents, or reduces the frequency, rate or extent of meiosis.
Identifier: GO:0045835
Synonyms: down regulation of meiosis; down-regulation of meiosis; downregulation of meiosis; negative regulation of meiosis
Parent terms: is a negative regulation of cell cycle process; is a regulation of meiotic nuclear division; is a negative regulation of meiotic cell cycle; is a negative regulation of nuclear division
Regulates: negatively regulates meiotic nuclear division
Child terms with annotated genes: meiotic recombination checkpoint signaling (4)
Aspect: biological process
Evidence codes: IBA biological aspect of ancestor; IEA electronic annotation; ISS sequence or structural similarity

Genes annotated directly (4):
- DMRT1 (doublesex and mab-3 related transcription factor 1): involved in, IEA; ISS
- FBXO5 (F-box protein 5): involved in, IEA; IBA
- NANOS2 (nanos C2HC-type zinc finger 2): involved in, IEA
- RGS22 (regulator of G protein signaling 22): involved in, IEA; IBA

Further genes annotated to more specific terms (4):
HORMAD1, HORMAD2, TRIP13, RAD1
